Gene list: arteriosclerosis
Species: Mus musculus (genes given as human orthologs)
Database: Harmonizome dataset MPO Gene-Phenotype Associations
Description: An artery disease that is characterized by a thickening and hardening of arterial walls in the arteries. (Human Disease Ontology, DOID_2349)
Link: http://www.informatics.jax.org/searches/Phat.cgi?id=MP:0003991
Set type: phenotype
Association: gene-phenotype associations from phenotyping studies of knockout mice
Measurement: association by various assays depending on phenotype

Genes (22):
APOE, TNFSF4, KL, PLA2G15, CSF1, PON2, TK1, RORA, SCARB1, KLF15, HPS1, SHC1, MPO, TLR4, HPS5, PRKCD, HPS4, NOS2, SPP1, OLR1, PON1, LDLR
